Gene list: Kidney Stone
Species: Homo sapiens
Database: Enrichr library GeDiPNet 2023
Set type: genes associated with a disease
Resource: http://gedipnet.bicnirrh.res.in/

Genes (10):
- ALPL (alkaline phosphatase, biomineralization associated)
- CASR (calcium sensing receptor)
- CAT (catalase)
- CLDN14 (claudin 14)
- GSTP1 (glutathione S-transferase pi 1)
- POMC (proopiomelanocortin)
- RGS14 (regulator of G protein signaling 14)
- SOD1 (superoxide dismutase 1)
- SPP1 (secreted phosphoprotein 1)
- TRPM7 (transient receptor potential cation channel subfamily M member 7)
